# head (part 3 of 3)

Organism: Homo sapiens
Source: TISSUES (Jensen lab), knowledge channel; confidence from 1 to 5
Aspect: BrendaTissueOBO

The upper or anterior division of the animal body that contains the brain, the chief sense organs, and the mouth.

Genes annotated directly: confidence 4, UniProtKB-RC, continued:
Q2LD45_HUMAN, QARS, QCR10_HUMAN, QDPR, QKI, QPCT, QPCTL, QPRT, QRFPR, QRSL1, QSOX1, QTMAN, QTRT1, QTRT2, R3HCC1, R3HCC1L, R3HDM1, R3HDM2, RAB10, RAB11A, RAB11B, RAB11FIP2, RAB11FIP3, RAB11FIP4, RAB11FIP5,
RAB13, RAB14, RAB15, RAB17, RAB18, RAB1A, RAB1B, RAB22A, RAB23, RAB24, RAB26, RAB27A, RAB27B, RAB28, RAB2A, RAB2B, RAB30, RAB31, RAB32, RAB33A, RAB33B, RAB34, RAB35, RAB37, RAB39A,
RAB39B, RAB3A, RAB3B, RAB3C, RAB3D, RAB3GAP2, RAB3IP, RAB40A, RAB40B, RAB40C, RAB42, RAB43, RAB4A, RAB4B, RAB5A, RAB5B, RAB5C, RAB6A, RAB6B, RAB7A, RAB8A, RAB8B, RAB9A, RAB9B, RABAC1,
RABEP1, RABGAP1, RABGEF1, RABGGTA, RABGGTB, RABIF, RABL2A, RABL2B, RABL6, RAC2, RAC3, RACK1, RAD17, RAD21, RAD23A, RAD51, RAD51D, RAD52, RAD54L2, RADIL, RADX, RAI1, RAI14, RALA, RALB,
RALBP1, RALGAPA1, RALGAPA2, RALGAPB, RALGDS, RALGPS1, RALY, RALYL, RAMP1, RAMP3, RAN, RANBP10, RANBP2, RANBP3, RANBP3L, RANGAP1, RAP1A, RAP1B, RAP1GAP, RAP1GAP2, RAP1GDS1, RAP2A, RAP2B, RAP2C, RAPGEF3,
RAPGEF4, RAPGEF5, RAPGEF6, RAPGEFL1, RAPH1, RARA, RARG, RASA2, RASA3, RASA4, RASAL1, RASD1, RASGEF1A, RASGEF1C, RASGRF1, RASGRF2, RASGRP1, RASGRP2, RASIP1, RASL10A, RASL10B, RASL11B, RASL12, RASSF1, RASSF2,
RASSF8, RAVER1, RAVER2, RAX, RAX2, RBAK, RBBP4, RBBP5, RBBP6, RBBP9, RBFOX2, RBFOX3, RBL1, RBM10, RBM11, RBM12, RBM14-RBM4, RBM15B, RBM17, RBM19, RBM22, RBM23, RBM24, RBM25, RBM26,
RBM27, RBM33, RBM39, RBM4, RBM42, RBM43, RBM47, RBM48, RBM4B, RBM5, RBM6, RBM7, RBMXL1, RBMXL2, RBMY1A1, RBP1, RBP7, RBPJ, RBPMS, RBSN, RBX1, RC3H1, RC3H2, RCAN2, RCAN3,
RCBTB1, RCBTB2, RCC1, RCC2, RCCD1, RCE1, RCHY1, RCL1, RCN1, RCN3, RCOR2, RCOR3, RCSD1, RCVRN, RD3, RDH10, RDH11, RDH12, RDH5, RDH8, RDX, REC8, REEP1, REEP2, REEP5,
REEP6, RELT, REM1, REPIN1, REPS1, REPS2, RERE, RERG, RERGL, REST, RET, RETN, RETREG3, REV1, REV3L, REXO1, REXO2, RFC4, RFC5, RFESD, RFLNA, RFPL1, RFPL2, RFPL3, RFT1,
RFTN2, RFWD3, RFX2, RFX3, RFX4, RFX8, RFXAP, RGCC, RGL1, RGL2, RGMA, RGN, RGPD4, RGPD5, RGPD6, RGPD8, RGR, RGS11, RGS12, RGS13, RGS14, RGS16, RGS17, RGS18, RGS19,
RGS20, RGS21, RGS3, RGS4, RGS5, RGS6, RGS7, RGS7BP, RGS8, RGS9, RGS9BP, RHBDD1, RHBDD3, RHBDF1, RHBDF2, RHBDL3, RHBG, RHCE, RHCG, RHEB, RHEBL1, RHO, RHOA, RHOB, RHOBTB1,
RHOBTB2, RHOBTB3, RHOC, RHOG, RHOQ, RHOT1, RHOU, RHPN1, RHPN2, RIC1, RIC3, RIC8B, RICTOR, RIF1, RIGI, RILP, RILPL1, RILPL2, RIMBP2, RIMKLB, RIMS1, RIMS2, RIMS3, RIN1, RIN2,
RIN3, RINT1, RIOK1, RIOK3, RIPK1, RIPK3, RIPOR1, RIPOR2, RIPPLY3, RIT1, RIT2, RLBP1, RLF, RLIG1, RLN1, RLN2, RMDN2, RMDN3, RMI1, RMP64, RNASE10, RNASE13, RNASEH2A, RNASEK, RND1,
RND2, RND3, RNF10, RNF103, RNF11, RNF111, RNF112, RNF113A, RNF114, RNF121, RNF123, RNF126, RNF128, RNF13, RNF130, RNF135, RNF14, RNF141, RNF146, RNF148, RNF149, RNF150, RNF152, RNF157, RNF166,
RNF167, RNF168, RNF169, RNF170, RNF175, RNF180, RNF181, RNF182, RNF19A, RNF19B, RNF2, RNF20, RNF207, RNF208, RNF212, RNF213, RNF214, RNF220, RNF25, RNF26, RNF34, RNF38, RNF4, RNF40, RNF43,
RNF44, RNF5, RNF6, RNF7, RNF8, RNFT1, RNH1, RNMT, RNPC3, RNPEP, RNPS1, RO60, ROBO1, ROBO2, ROBO4, ROCK1, ROCK2, ROGDI, ROM1, ROMO1, ROPN1L, ROR1, ROR2, RORA, RORB,
RP1, RP1L1, RP2, RPA1, RPAIN, RPAP1, RPAP2, RPE, RPE65, RPF1, RPGR, RPGRIP1, RPGRIP1L, RPH3A, RPL10, RPL10A, RPL13, RPL14, RPL15, RPL17, RPL18, RPL18A, RPL19, RPL21, RPL22,
RPL23, RPL24, RPL26L1, RPL27, RPL27A, RPL28, RPL29, RPL3, RPL30, RPL31, RPL32, RPL34, RPL35, RPL36A, RPL37, RPL37A, RPL39, RPL4, RPL41, RPL6, RPL7, RPL7A, RPL7L1, RPL9, RPLP0,
RPLP1, RPLP2, RPN1, RPP25, RPP30, RPP38-DT, RPP40, RPRD1A, RPRD1B, RPRML, RPS11, RPS13, RPS15, RPS15A, RPS16, RPS17, RPS19, RPS2, RPS20, RPS23, RPS24, RPS25, RPS26, RPS27, RPS27A,
RPS29, RPS3, RPS3A, RPS4X, RPS5, RPS6, RPS6KA2, RPS6KA3, RPS6KA4, RPS6KA5, RPS6KA6, RPS6KB1, RPS6KB2, RPS6KC1, RPS6KL1, RPS7, RPSA, RPTOR, RPUSD3, RRAD, RRAGA, RRAGD, RRAS, RRAS2, RRBP1,
RREB1, RRH, RRM2B, RRN3, RRP12, RRP7A, RRP8, RRP9, RS1, RSAD1, RSBN1L, RSF1, RSL1D1, RSL24D1, RSPH1, RSPH4A, RSPH9, RSPO2, RSPO3, RSPRY1, RSRC1, RSRC2, RSU1, RTBDN, RTCA,
RTCB, RTEL1, RTF1, RTL4, RTN2, RTN3, RTN4, RTN4IP1, RTN4R, RTN4RL1, RTP1, RTP2, RTP5, RTRAF, RUFY1, RUFY2, RUFY3, RUNDC3A, RUNX1T1, RUSC1, RUSC2, RUVBL1, RWDD3, RXFP1, RXFP3,
RXFP4, RXRA, RXRB, RXRG, RYBP, RYR2, RYR3, S100A1, S100A10, S100A11, S100A12, S100A13, S100A16, S100A5, S100A6, S100A8, S100PBP, S1PR1, S1PR2, S1PR3, SAA1, SAA2, SAC3D1, SACK1G, SACM1L,
SACS, SAFB, SAFB2, SAG, SALL2, SAMD11, SAMD4A, SAMD9, SAMD9L, SAMHD1, SAMM50, SAP18, SARAF, SARDH, SARM1, SARNP, SARS1, SARS2, SART3, SASH1, SASS6, SATB1, SATB2, SAXO1, SAXO4,
SAXO6, SBDS, SBF2, SBNO2, SBSN, SBSPON, SC5D, SCAF1, SCAF4, SCAF8, SCAMP2, SCAMP3, SCAMP4, SCAMP5, SCAND1, SCAND3, SCAPER, SCARA3, SCARB2, SCARF2, SCCPDH, SCD, SCD5, SCFD1, SCFD2,
SCG2, SCG3, SCG5, SCGB1A1, SCGB1D2, SCGB3A1, SCGN, SCHIP1, SCIMP, SCIN, SCLY, SCMH1, SCML1, SCN11A, SCN1A, SCN1B, SCN2A, SCN2B, SCN3A, SCN3B, SCN4B, SCN5A, SCNM1, SCNN1A, SCNN1B,
SCNN1D, SCO1, SCOC, SCP2, SCPEP1, SCRG1, SCRIB, SCRN1, SCRN3, SCRT1, SCYL1, SCYL2, SDC2, SDC3, SDC4, SDCBP, SDCBP2, SDCCAG8, SDE2, SDF2L1, SDF4, SDHA, SDHAF1, SDHB, SDHC,
SDHD, SDK1, SDK2, SDR16C5, SDR39U1, SEC11C, SEC13, SEC14L1, SEC14L2, SEC14L5, SEC16A, SEC16B, SEC22C, SEC23A, SEC23IP, SEC24A, SEC24B, SEC24D, SEC31A, SEC61A1, SEC61B, SEC61G, SEC63, SECISBP2, SEH1L,
SEL1L3, SELENBP1, SELENOI, SELENOM, SELENOP, SELENOW, SELPLG, SEM1, SEMA3A, SEMA3E, SEMA3F, SEMA4A, SEMA4B, SEMA4C, SEMA4D, SEMA4F, SEMA4G, SEMA5B, SEMA6A, SEMA6B, SEMA6C, SEMA6D, SEMA7A, SENP2, SENP6,
SENP7, SENP8, SEPSECS, SEPTIN11, SEPTIN12, SEPTIN2, SEPTIN3, SEPTIN4, SEPTIN5, SEPTIN7, SERAC1, SERBP1, SERF1A, SERF1B, SERGEF, SERHL2, SERINC1, SERINC4, SERINC5, SERP2, SERPINA1, SERPINA3, SERPINB1, SERPINB13, SERPINB2,
SERPINB6, SERPINE2, SERPINF1, SERPING1, SERPINH1, SERPINI1, SERTAD2, SERTAD4, SERTM1, SESN2, SESTD1, SET, SETBP1, SETD1B, SETD2, SETD3, SETD6, SETD7, SETDB2, SETX, SEZ6, SEZ6L, SEZ6L2, SF1, SF3A3,
SF3B1, SF3B2, SF3B5, SFI1, SFMBT2, SFPQ, SFR1, SFRP1, SFRP2, SFRP4, SFRP5, SFSWAP, SFT2D2, SFTPB, SFXN3, SFXN5, SG223_HUMAN, SGCB, SGCD, SGCE, SGIP1, SGK1, SGK2, SGK3, SGMS1,
SGMS2, SGPL1, SGPP1, SGPP2, SGSM1, SGSM2, SGSM3, SH2B1, SH2B3, SH2D3A, SH2D3C, SH2D5, SH3BGRL, SH3BGRL2, SH3BP2, SH3BP4, SH3BP5L, SH3D19, SH3GL1, SH3GL2, SH3GL3, SH3GLB1, SH3GLB2, SH3PXD2A, SH3PXD2B,
SH3RF1, SH3RF2, SH3RF3, SH3TC2, SHANK1, SHANK2, SHB, SHC2, SHC3, SHISA4, SHISA5, SHISA6, SHISA9, SHISAL1, SHKBP1, SHOC2, SHOX2, SHPK, SHPRH, SHQ1, SHROOM1, SHROOM2, SHROOM4, SHTN1, SIAE,
SIAH1, SIAH2, SIAH3, SIGLEC10, SIGLEC5, SIGLEC9, SIGMAR1, SIK3, SIM2, SIN3A, SIN3B, SIPA1L1, SIPA1L2, SIPA1L3, SIRAL2, SIRPA, SIRPB1, SIRPD, SIRT2, SIRT3, SIRT5, SIRT6, SIRT7, SIX2, SIX3,
SIX5, SIX6, SKA2, SKAP2, SKIC3, SKP1, SKP2, SLA, SLAIN2, SLC10A1, SLC10A3, SLC10A4, SLC10A5, SLC11A2, SLC12A2, SLC12A4, SLC12A5, SLC12A6, SLC12A7, SLC12A8, SLC13A3, SLC13A4, SLC13A5, SLC14A1, SLC15A2,
SLC15A4, SLC16A1, SLC16A12, SLC16A14, SLC16A3, SLC16A4, SLC17A6, SLC17A7, SLC17A8, SLC18A1, SLC18A2, SLC18A3, SLC18B1, SLC19A1, SLC19A2, SLC19A3, SLC19A4P, SLC1A1, SLC1A2, SLC1A3, SLC1A4, SLC1A6, SLC1A7, SLC20A2, SLC22A1,
SLC22A14, SLC22A15, SLC22A17, SLC22A3, SLC22A8, SLC22A9, SLC23A2, SLC24A1, SLC24A2, SLC24A3, SLC24A4, SLC24A5, SLC25A1, SLC25A11, SLC25A12, SLC25A16, SLC25A18, SLC25A21, SLC25A22, SLC25A23, SLC25A24, SLC25A25, SLC25A27, SLC25A28, SLC25A29,
SLC25A3, SLC25A30, SLC25A33, SLC25A34, SLC25A37, SLC25A39, SLC25A4, SLC25A42, SLC25A43, SLC25A44, SLC25A46, SLC25A48, SLC25A5, SLC25A51, SLC25A53, SLC25A6, SLC26A10P, SLC26A2, SLC26A4, SLC26A5, SLC27A1, SLC27A3, SLC27A4, SLC27A6, SLC29A3,
SLC29A4, SLC2A1, SLC2A12, SLC2A13, SLC2A14, SLC2A3, SLC2A5, SLC30A10, SLC30A3, SLC30A4, SLC30A5, SLC30A6, SLC30A7, SLC30A8, SLC32A1, SLC35A5, SLC35B1, SLC35D1, SLC35D3, SLC35D4, SLC35E2A, SLC35E2B, SLC35E3, SLC35E4, SLC35F1,
SLC35F3, SLC35G1, SLC35G2, SLC35H1, SLC36A4, SLC37A2, SLC37A3, SLC38A1, SLC38A11, SLC38A2, SLC38A5, SLC38A6, SLC38A7, SLC39A10, SLC39A11, SLC39A12, SLC39A13, SLC39A14, SLC39A6, SLC3A1, SLC41A3, SLC43A2, SLC44A1, SLC44A2, SLC44A3,
SLC44A5, SLC45A3, SLC45A4, SLC46A1, SLC46A3, SLC47A1, SLC47A2, SLC48A1, SLC4A1, SLC4A10, SLC4A11, SLC4A2, SLC4A3, SLC4A4, SLC4A7, SLC4A8, SLC50A1, SLC5A10, SLC5A11, SLC5A4, SLC5A5, SLC5A6, SLC5A7, SLC60A1, SLC60A2,
SLC61A1, SLC66A2, SLC67A2, SLC6A1, SLC6A11, SLC6A12, SLC6A13, SLC6A15, SLC6A17, SLC6A3, SLC6A4, SLC6A6, SLC6A7, SLC6A8, SLC6A9, SLC71A1, SLC7A10, SLC7A11, SLC7A14, SLC7A4, SLC7A6, SLC7A8, SLC8A1, SLC8A2, SLC8A3,
SLC9A5, SLC9A6, SLC9A8, SLC9B1, SLC9D1, SLCO1C1, SLCO2A1, SLCO2B1, SLCO3A1, SLCO4A1, SLCO6A1, SLF1, SLFN12, SLFNL1, SLIT1, SLIT2, SLIT3, SLITRK1, SLITRK2, SLITRK3, SLITRK4, SLITRK5, SLITRK6, SLMAP, SLPI,
SLTM, SLU7, SLX4, SMAD3, SMAD4, SMAD7, SMAD9, SMAP1, SMAP2, SMARCA2, SMARCA4, SMARCAD1, SMARCB1, SMARCC1, SMARCC2, SMARCE1, SMC1A, SMC2, SMC3, SMC5, SMC6, SMCHD1, SMCR8, SMDT1, SMG1,
SMG5, SMG6, SMG8, SMG9, SMIM10, SMIM11, SMIM12, SMIM15, SMIM18, SMIM19, SMIM29, SMIM3, SMIM43, SMIM8, SMN1, SMN2, SMNDC1, SMO, SMOC1, SMOC2, SMOX, SMPD2, SMPD3, SMPD4, SMPX,
SMR3B, SMUG1, SMURF1, SMYD4, SMYD5, SNAP25, SNAP29, SNAP47, SNAP91, SNAPIN, SNCA, SNCAIP, SNCB, SNHG28, SNN, SNPH, SNRK, SNRNP200, SNRNP35, SNRPB2, SNRPD1, SNRPD3, SNRPE, SNRPF, SNRPG,
SNRPN, SNTB2, SNTG1, SNTG2, SNTN, SNUPN, SNX10, SNX13, SNX14, SNX15, SNX18, SNX19, SNX2, SNX22, SNX25, SNX27, SNX29, SNX3, SNX32, SNX33, SNX5, SNX6, SNX7, SOCS2, SOCS5,
SOCS7, SOD2, SON, SORBS2, SORCS1, SORCS2, SORCS3, SORD, SORL1, SORT1, SOS1, SOS2, SOSTDC1, SOX11, SOX12, SOX14, SOX15, SOX18, SOX2, SOX3, SOX30, SOX5, SOX7, SOX8, SOX9,
SP1, SP140L, SP4, SP8, SPA17, SPACA4, SPAG16, SPAG6, SPAG9, SPART, SPAST, SPATA2, SPATA20, SPATA24, SPATA25, SPATA32, SPATA7, SPATA9, SPATC1, SPATS2L, SPCS3, SPDL1, SPECC1, SPECC1L, SPEF1,
SPEF2, SPEG, SPEM1, SPEN, SPG11, SPG21, SPHK2, SPHKAP, SPICE1, SPIDR, SPIN1, SPIN2A, SPIN3, SPIN4, SPINK2, SPIRE1, SPIRE2, SPMIP6, SPNS1, SPNS2, SPO11, SPOCD1, SPOCK1, SPOCK2, SPOCK3,
SPOPL, SPOUT1, SPP1, SPPL3, SPR, SPRED1, SPRED2, SPRN, SPRR1B, SPRR2A, SPRR2D, SPRR3, SPRTN, SPRY2, SPRY3, SPRY4, SPRYD4, SPSB1, SPSB3, SPSB4, SPTAN1, SPTBN1, SPTBN2, SPTBN4, SPTBN5,
SPTLC1, SPTLC2, SPTLC3, SPTSSA, SPTSSB, SPZ1, SQOR, SQSTM1, SRCAP, SRD5A1, SRD5A3, SREBF1, SRGAP1, SRGAP2, SRGAP3, SRI, SRP19, SRP54, SRP9, SRPK1, SRPK3, SRPRA, SRPRB, SRR, SRRD,
SRRM2, SRRM4, SRRT, SRSF1, SRSF10, SRSF2, SRSF3, SRSF7, SRSF9, SRXN1, SS18L1, SSBP2, SSBP3, SSBP4, SSC5D, SSH1, SSH2, SSH3, SSPN, SSR2, SSR3, SSR4, SST, SSTR1, SSTR2,
SSU72, SSX2IP, ST18, ST3GAL1, ST3GAL3, ST3GAL5, ST3GAL6, ST6GAL2, ST6GALNAC3, ST6GALNAC5, ST6GALNAC6, ST7L, ST8SIA2, ST8SIA3, ST8SIA4, ST8SIA5, STAC, STAC2, STAG2, STAM, STAM2, STAMBP, STAMBPL1, STAP1, STAR,
STARD3NL, STARD4, STARD7, STARD9, STAT1, STAT2, STAT6, STAU1, STAU2, STEAP1B, STIM2, STIMATE, STIMATE-MUSTN1, STIP1, STK11, STK11IP, STK16, STK24, STK25, STK3, STK35, STK39, STK4, STK40, STKLD1,
STMN1, STMN2, STMN3, STMN4, STOM, STOML1, STOML2, STON1, STON2, STOX1, STOX2, STPG1, STRA6, STRAP, STRIP1, STRIP2, STRN3, STT3A, STUM, STX10, STX11, STX12, STX16, STX17, STX18,
STX1B, STX3, STX4, STX6, STX7, STXBP1, STXBP3, STXBP4, STXBP5, STXBP5L, STXBP6, STYK1, SUCLA2, SUCLG1, SUCLG2, SUCO, SUGP2, SUGT1, SULF1, SULF2, SULT1A1, SULT1A2, SULT1A3, SULT1A4, SULT4A1,
SUMF2, SUMO1, SUMO2, SUMO3, SUN1, SUN2, SUN3, SUPT16H, SUPT3H, SUPT5H, SUPT6H, SUPT7L, SURF4, SUSD1, SUSD5, SUV39H1, SV2B, SV2C, SVBP, SVOP, SWAP70, SWI5, SYBU, SYCE1, SYF2,
SYK, SYMPK, SYN1, SYN3, SYNCRIP, SYNDIG1, SYNE1, SYNE2, SYNGR1, SYNGR3, SYNJ1, SYNJ2, SYNM, SYNPO, SYNPR, SYNRG, SYP, SYPL1, SYPL2, SYT1, SYT10, SYT11, SYT12, SYT13, SYT14,
SYT15, SYT16, SYT2, SYT3, SYT4, SYT5, SYT9, SYTL2, SYVN1, SZT2, TAB1, TAB2, TAB3, TAC1, TAC3, TACC1, TACC2, TACO1, TACR1, TACR3, TADA1, TADA2A, TADA2B, TAF1, TAF11,
TAF13, TAF15, TAF1B, TAF5, TAF5L, TAF6, TAF7, TAF7L, TAF9, TAFA1, TAFA2, TAFA3, TAFA4, TAFA5, TAGLN3, TALDO1, TAMM41, TANC1, TANC2, TANGO2, TANGO6, TAOK1, TAOK2, TARDBP, TARS1,
TARS2, TARS3, TAS2R1, TAS2R10, TAS2R19, TAS2R31, TAS2R43, TAS2R5, TAS2R50, TASOR, TASOR2, TASP1, TATDN1, TATDN2, TATDN3, TAX1BP1, TAX1BP3, TBC1D1, TBC1D10A, TBC1D10B, TBC1D10C, TBC1D12, TBC1D13, TBC1D14, TBC1D15,
TBC1D16, TBC1D17, TBC1D19, TBC1D2, TBC1D20, TBC1D21, TBC1D22A, TBC1D22B, TBC1D23, TBC1D24, TBC1D25, TBC1D2B, TBC1D3, TBC1D30, TBC1D32, TBC1D3C, TBC1D3F, TBC1D3G, TBC1D4, TBC1D7, TBC1D8, TBC1D8B, TBC1D9, TBC1D9B, TBCB,
TBCC, TBCCD1, TBCD, TBCE, TBCEL, TBCK, TBL3, TBPL1, TBR1, TBX2, TBX20, TBX3, TBX6, TBXAS1, TCAF1, TCAF2, TCAIM, TCEA1, TCEA2, TCEAL2, TCEAL3, TCEAL4, TCEAL5, TCEAL6, TCEAL7,
TCEANC2, TCF12, TCF19, TCF20, TCF25, TCF4, TCF7L1, TCF7L2, TCN2, TCOF1, TCP1, TCP10L, TCP10L2, TCP10L3, TCP11, TCTN3, TDO2, TDRD5, TDRD7, TDRKH, TDRP, TEAD2, TECPR1, TECPR2, TECR,
TECTB, TEF, TEFM, TEK, TEKT1, TEKT2, TEKT3, TEKT5, TEKTL1, TELO2, TEN1, TENM1, TENM2, TENM3, TENM4, TENT4A, TENT5A, TEP1, TEPSIN, TESK1, TESK2, TESMIN, TESPA1, TET1, TET2,
TET3, TEX13A, TEX19, TEX264, TEX29, TEX35, TF, TFAM, TFAP4, TFE3, TFEB, TFEC, TFG, TFPI2, TFRC, TGFA, TGFB1, TGFB1I1, TGFB2, TGFBR2, TGFBR3, TGFBR3L, TGFBRAP1, TGIF1, TGIF2,
TGM3, THAP1, THAP10, THAP11, THAP12, THAP2, THAP3, THAP4, THAP5, THAP9, THBD, THBS3, THEM5, THEMIS, THEMIS2, THG1L, THNSL1, THNSL2, THOC2, THOC3, THOC5, THOP1, THPO, THRA, THRAP3,
THRB, THSD7A, THSD7B, THTPA, THUMPD3, THY1, THYN1, TIAM1, TIAM2, TICAM1, TICRR, TIGD1, TIGD6, TIGD7, TIMD4, TIMM10, TIMM17A, TIMM17B, TIMM23, TIMM44, TIMM50, TIMM8A, TIMM8B, TIMM9, TIMP4,
TIPARP, TIPE3, TIRAP, TJP2, TJP3, TK2, TKFC, TKT, TKTL1, TLCD3B, TLCD4, TLCD5, TLE1, TLE2, TLE3, TLE4, TLE5, TLK1, TLL2, TLN1, TLN2, TLR1, TLR4, TLX2, TM7SF2,
TM9SF2, TM9SF4, TMBIM1, TMBIM6, TMC1, TMC2, TMC6, TMC7, TMCC1, TMCC2, TMCC3, TMCO1, TMCO2, TMCO4, TMCO5A, TMED10, TMED2, TMED4, TMED5, TMED8, TMEFF1, TMEFF2, TMEM102, TMEM106B, TMEM108,
TMEM11, TMEM114, TMEM115, TMEM116, TMEM120B, TMEM126B, TMEM128, TMEM130, TMEM131L, TMEM132A, TMEM132B, TMEM132C, TMEM132D, TMEM132E, TMEM135, TMEM140, TMEM141, TMEM144, TMEM147, TMEM14A, TMEM14B, TMEM150B, TMEM150C, TMEM151A, TMEM151B,
TMEM154, TMEM158, TMEM164, TMEM165, TMEM167A, TMEM167B, TMEM168, TMEM169, TMEM17, TMEM170A, TMEM171, TMEM175, TMEM176B, TMEM178A, TMEM178B, TMEM179, TMEM181, TMEM182, TMEM183A, TMEM185A, TMEM185B, TMEM186, TMEM187, TMEM192, TMEM196,
TMEM200A, TMEM200B, TMEM201, TMEM203, TMEM209, TMEM214, TMEM215, TMEM216, TMEM219, TMEM220, TMEM222, TMEM223, TMEM229B, TMEM231, TMEM232, TMEM233, TMEM234, TMEM237, TMEM242, TMEM245, TMEM248, TMEM25, TMEM255A, TMEM258, TMEM26,
TMEM260, TMEM266, TMEM268, TMEM273, TMEM35A, TMEM38A, TMEM39A, TMEM39B, TMEM41B, TMEM43, TMEM44, TMEM47, TMEM50A, TMEM50B, TMEM51, TMEM53, TMEM54, TMEM59, TMEM59L, TMEM60, TMEM63A, TMEM63B, TMEM63C, TMEM65, TMEM67,
TMEM68, TMEM74, TMEM87A, TMEM87B, TMEM8B, TMEM9, TMEM94, TMEM95, TMEM97, TMEM98, TMF1, TMIE, TMOD1, TMOD2, TMOD3, TMPO, TMPPE, TMPRSS11A, TMPRSS11E, TMPRSS11F, TMPRSS2, TMPRSS3, TMPRSS5, TMPRSS6, TMPRSS9,
TMSB10, TMSB15A, TMSB15B, TMSB4X, TMSB4Y, TMT1B, TMTC1, TMTC2, TMTC3, TMTC4, TMUB2, TMX1, TMX2, TMX3, TMX4, TNC, TNFAIP1, TNFAIP8, TNFRSF10A, TNFRSF11A, TNFRSF11B, TNFRSF19, TNFRSF1A, TNFRSF21, TNFRSF25,
TNFRSF4, TNFSF10, TNFSF11, TNFSF18, TNIK, TNIP1, TNK2, TNKS2, TNNC2, TNPO1, TNR, TNRC18, TNRC6A, TNRC6B, TNRC6C, TNS2, TNS3, TNS4, TOB1, TOB2, TOE1, TOLLIP, TOM1, TOM1L2, TOMM20,
TOMM40, TOMM40L, TOMM7, TOMM70, TONSL, TOP1MT, TOP3A, TOR1A, TOR1AIP2, TOR1B, TOR3A, TOX, TOX2, TOX3, TOX4, TP53, TP53BP1, TP53BP2, TP53I13, TP53INP2, TP53RK, TP53TG5, TPCN1, TPD52, TPD52L2,
TPGS2, TPH1, TPH2, TPI1, TPK1, TPM1, TPM4, TPP1, TPPP, TPPP2, TPPP3, TPR, TPRA1, TPRG1, TPRG1L, TPRKB, TPRN, TPST1, TPST2, TPT1, TPX2, TRA2B, TRADD, TRAF1, TRAF2,
TRAF3, TRAF3IP3, TRAF5, TRAFD1, TRAK1, TRAK2, TRAM1, TRAM1L1, TRAM2, TRANK1, TRAP1, TRAPPC10, TRAPPC2, TRAPPC2B, TRAPPC2L, TRAPPC4, TRAPPC8, TRAPPC9, TREM2, TREML4, TREX1, TRH, TRHR, TRIAP1, TRIB1,
TRIM11, TRIM13, TRIM14, TRIM16L, TRIM17, TRIM2, TRIM23, TRIM3, TRIM33, TRIM34, TRIM35, TRIM36, TRIM37, TRIM44, TRIM5, TRIM52, TRIM6, TRIM62, TRIM63, TRIM65, TRIM66, TRIM67, TRIM68, TRIM69, TRIM7,
TRIM8, TRIM9, TRIML2, TRIO, TRIOBP, TRIP11, TRMT1, TRMT10B, TRMT112, TRMT2B, TRMT5, TRMT6, TRMT61B, TRMT9B, TRNAU1AP, TRNP1, TRNT1, TRO, TRPC1, TRPC3, TRPC5, TRPC7, TRPM2, TRPM3, TRPM4,
TRPT1, TRPV1, TRPV2, TRUB2, TSBP1, TSC2, TSC22D1, TSC22D2, TSC22D3, TSEN2, TSEN34, TSEN54, TSFM, TSG101, TSHZ1, TSHZ2, TSHZ3, TSKS, TSLIG3A, TSLIG3B, TSLIG3C, TSLP, TSN, TSNARE1, TSNAX,
TSPAN11, TSPAN12, TSPAN13, TSPAN14, TSPAN16, TSPAN5, TSPAN7, TSPAN9, TSPO, TSPOAP1, TSPYL1, TSPYL2, TSPYL4, TSPYL5, TSR1, TSSK1B, TSSK3, TTBK1, TTBK2, TTC1, TTC14, TTC19, TTC21B, TTC28, TTC3,
TTC38, TTC5, TTC7A, TTC8, TTC9, TTC9B, TTC9C, TTF2, TTI1, TTK, TTL, TTLL1, TTLL11, TTLL5, TTLL7, TTR, TTYH2, TTYH3, TUB, TUBA1A, TUBA1B, TUBA1C, TUBA4A, TUBA8, TUBB1,
TUBB2A, TUBB2B, TUBB3, TUBB4A, TUBB4B, TUBB8, TUBD1, TUBG2, TUBGCP2, TUBGCP3, TUBGCP5, TUBGCP6, TUFM, TUFT1, TULP1, TULP2, TULP3, TULP4, TUSC2, TUT1, TUT7, TVP23A, TVP23B, TWF1, TWIST1,
TWNK, TXLNA, TXLNG, TXN, TXN2, TXNDC11, TXNDC12, TXNDC16, TXNDC2, TXNDC5, TXNDC9, TXNIP, TXNL1, TXNL4A, TXNRD1, TYMP, TYRO3, TYROBP, TYSND1, TYW1, TYW3, TYW5, U2AF1, U2AF1L4, U2SURP,
UACA, UBA1, UBA2, UBA52, UBA6, UBA7, UBAC2, UBAP1, UBASH3B, UBB, UBC, UBE2A, UBE2B, UBE2D2, UBE2D3, UBE2D4, UBE2E1, UBE2E2, UBE2F, UBE2G1, UBE2I, UBE2J2, UBE2K, UBE2L3, UBE2L6,
UBE2N, UBE2O, UBE2Q1, UBE2Q2, UBE2U, UBE2V1, UBE2W, UBE2Z, UBE3A, UBE3B, UBE4B, UBL3, UBL4A, UBL4B, UBL5, UBLCP1, UBN2, UBOX5, UBP1, UBQLN1, UBQLN2, UBQLN4, UBR1, UBR2, UBR3,
UBR4, UBR5, UBXN4, UBXN7, UCHL1, UCHL3, UCK1, UCMA, UEVLD, UFD1, UFL1, UFM1, UFSP1, UGGT2, UGT1A8, UGT2A1, UGT8, UHMK1, UHRF2, UIMC1, ULBP1, ULK1, ULK2, ULK3, ULK4,
UMPS, UNC119, UNC13A, UNC13C, UNC45A, UNC50, UNC5A, UNC5B, UNC5C, UNC5D, UNC79, UNC80, UNC93B1, UNG, UNK, UPF2, UPF3A, UPK1B, UPK3B, UPK3BL1, UPP2, UPRT, UQCC1, UQCC2, UQCC6,
UQCR11, UQCRC1, UQCRC2, UQCRFS1, UQCRQ, URB1, UROS, USE1, USF3, USH1G, USP1, USP10, USP11, USP12, USP13, USP14, USP15, USP16, USP18, USP19, USP20, USP21, USP22, USP24, USP25,
USP28, USP3, USP31, USP32, USP33, USP34, USP35, USP36, USP37, USP38, USP39, USP4, USP43, USP45, USP46, USP47, USP48, USP49, USP54, USP6NL, USP8, USP9X, USP9Y, UST, UTP11,
UTP14A, UTP23, UTP4, UTS2B, UTS2R, UVRAG, UVSSA, VAC14, VAMP1, VAMP2, VAMP7, VANGL2, VAPB, VARS2, VASH1, VASH2, VASP, VAT1, VAT1L, VAV2, VAX1, VBP1, VCAM1, VCAN, VCL,
VCP, VCPIP1, VCPKMT, VDAC1, VDAC2, VDR, VEGFA, VEGFB, VEPH1, VEZT, VGLL4, VHL, VHLL, VILL, VIM, VIPR1, VIPR2, VIRMA, VKORC1, VMA12, VMA22, VN1R1, VOPP1, VPS13A, VPS13B,
VPS16, VPS18, VPS25, VPS26A, VPS26B, VPS26C, VPS29, VPS35, VPS35L, VPS36, VPS37A, VPS37C, VPS39, VPS41, VPS45, VPS50, VPS51, VPS52, VPS53, VPS8, VRK1, VRK3, VSIG10L, VSIG4, VSIG8,
VSIR, VSNL1, VSTM2A, VSTM4, VSX1, VTA1, VTI1B, VTN, VWA2, VWA3A, VWA8, VWC2, VWC2L, WAC, WARS2, WASF3, WASH6P, WASHC2A, WASHC4, WASL, WBP1, WBP11, WBP2, WBP2NL, WBP4,
WDCP, WDFY1, WDFY3, WDFY4, WDHD1, WDPCP, WDR1, WDR11, WDR13, WDR18, WDR19, WDR33, WDR35, WDR36, WDR44, WDR45, WDR47, WDR48, WDR5, WDR59, WDR6, WDR7, WDR70, WDR73, WDR75,
WDR81, WDR82, WDR83OS, WDR93, WDSUB1, WDTC1, WEE1, WFDC6, WFDC9, WFIKKN1, WFS1, WHAMM, WHRN, WIF1, WIPF2, WIZ, WNK3, WNT10A, WNT10B, WNT11, WNT2, WNT4, WNT5A, WNT7A, WNT8B,
WRAP53, WSB1, WSB2, WSCD1, WSCD2, WTAP, WWC1, WWC2, WWC3, WWP1, WWP2, WWTR1, XAB2, XIAP, XIRP1, XIRP2, XKR4, XKRX, XPC, XPO1, XPO4, XPO5, XPO6, XPO7, XRCC1,
XRCC2, XRCC6, XRN1, YAF2, YAP1, YARS1, YARS2, YBX2, YDJC, YEATS2, YES1, YI025_HUMAN, YIF1A, YIPF1, YIPF5, YME1L1, YOD1, YPEL1, YPEL4, YTHDC1, YTHDC2, YWHAE, YWHAG, YWHAH, YWHAH-AS1,
YWHAQ, YWHAZ, YY1, YY1AP1, ZACN, ZAP70, ZBED1, ZBED4, ZBED5, ZBED8L, ZBTB1, ZBTB10, ZBTB16, ZBTB17, ZBTB18, ZBTB2, ZBTB21, ZBTB22, ZBTB24, ZBTB26, ZBTB33, ZBTB34, ZBTB37, ZBTB39, ZBTB4,
ZBTB40, ZBTB41, ZBTB42, ZBTB43, ZBTB44, ZBTB47, ZBTB49, ZBTB5, ZBTB7A, ZBTB7B, ZBTB8A, ZBTB8B, ZC2HC1A, ZC3H11A, ZC3H12B, ZC3H12C, ZC3H13, ZC3H15, ZC3H18, ZC3H3, ZC3H4, ZC3H6, ZC3H7B, ZC3HAV1, ZC4H2,
ZCCHC10, ZCCHC12, ZCCHC14, ZCCHC2, ZCCHC24, ZCCHC4, ZCCHC7, ZCCHC8, ZCCHC9, ZCRB1, ZDBF2, ZDHHC13, ZDHHC14, ZDHHC15, ZDHHC16, ZDHHC17, ZDHHC2, ZDHHC22, ZDHHC4, ZDHHC5, ZDHHC8, ZDHHC9, ZEB1, ZEB2, ZFAND1,
ZFAND2A, ZFAND2B, ZFAND5, ZFAND6, ZFAT, ZFC3H1, ZFHX2, ZFP1, ZFP14, ZFP2, ZFP28, ZFP3, ZFP30, ZFP37, ZFP62, ZFP82, ZFP90, ZFR, ZFR2, ZFTRAF1, ZFYVE1, ZFYVE16, ZFYVE21, ZFYVE26, ZFYVE27,
ZFYVE28, ZFYVE9, ZGLP1, ZGPAT, ZGRF1, ZHX2, ZHX3, ZIC1, ZIC2, ZIC3, ZIC4, ZIM2, ZKSCAN1, ZKSCAN2, ZKSCAN5, ZKSCAN7, ZMAT1, ZMAT4, ZMIZ1, ZMIZ2, ZMPSTE24, ZMYM2, ZMYM3, ZMYM4, ZMYM5,
ZMYM6, ZMYND10, ZMYND11, ZMYND19, ZMYND8, ZNF10, ZNF107, ZNF12, ZNF133, ZNF134, ZNF135, ZNF138, ZNF143, ZNF154, ZNF155, ZNF157, ZNF160, ZNF169, ZNF17, ZNF175, ZNF18, ZNF180, ZNF185, ZNF189, ZNF19,
ZNF195, ZNF197, ZNF2, ZNF20, ZNF200, ZNF202, ZNF207, ZNF211, ZNF212, ZNF213, ZNF214, ZNF219, ZNF22, ZNF22-AS1, ZNF221, ZNF223, ZNF229, ZNF23, ZNF232, ZNF233, ZNF234, ZNF239, ZNF25, ZNF250, ZNF251,
ZNF253, ZNF256, ZNF260, ZNF263, ZNF264, ZNF266, ZNF273, ZNF274, ZNF276, ZNF28, ZNF280C, ZNF280D, ZNF282, ZNF283, ZNF284, ZNF285, ZNF286A, ZNF287, ZNF292, ZNF300, ZNF317, ZNF318, ZNF319, ZNF32, ZNF320,
ZNF322, ZNF324, ZNF324B, ZNF329, ZNF331, ZNF333, ZNF335, ZNF337, ZNF34, ZNF346, ZNF347, ZNF35, ZNF354A, ZNF354B, ZNF358, ZNF362, ZNF365, ZNF382, ZNF384, ZNF385A, ZNF385B, ZNF385C, ZNF391, ZNF396, ZNF398,
ZNF407, ZNF41, ZNF410, ZNF414, ZNF415, ZNF417, ZNF418, ZNF419, ZNF423, ZNF426, ZNF43, ZNF431, ZNF432, ZNF436, ZNF439, ZNF44, ZNF440, ZNF442, ZNF445, ZNF451, ZNF454, ZNF460, ZNF461, ZNF462, ZNF468,
ZNF469, ZNF470, ZNF471, ZNF473, ZNF474, ZNF48, ZNF480, ZNF483, ZNF484, ZNF485, ZNF490, ZNF491, ZNF492, ZNF493, ZNF497, ZNF500, ZNF501, ZNF506, ZNF507, ZNF510, ZNF511, ZNF512, ZNF512B, ZNF513, ZNF521,
ZNF524, ZNF525, ZNF526, ZNF527, ZNF528, ZNF529, ZNF530, ZNF532, ZNF536, ZNF540, ZNF543, ZNF547, ZNF550, ZNF551, ZNF554, ZNF557, ZNF563, ZNF564, ZNF565, ZNF566, ZNF567, ZNF568, ZNF569, ZNF570, ZNF571,
ZNF572, ZNF573, ZNF574, ZNF577, ZNF582, ZNF584, ZNF585B, ZNF587, ZNF589, ZNF592, ZNF593, ZNF594, ZNF596, ZNF597, ZNF599, ZNF600, ZNF606, ZNF608, ZNF609, ZNF610, ZNF611, ZNF615, ZNF618, ZNF620, ZNF621,
ZNF623, ZNF624, ZNF629, ZNF630, ZNF638, ZNF639, ZNF641, ZNF644, ZNF646, ZNF649, ZNF652, ZNF653, ZNF655, ZNF658, ZNF660, ZNF662, ZNF664, ZNF665, ZNF668, ZNF672, ZNF674, ZNF680, ZNF681, ZNF682, ZNF684,
ZNF687, ZNF688, ZNF69, ZNF691, ZNF696, ZNF70, ZNF700, ZNF704, ZNF706, ZNF707, ZNF708, ZNF709, ZNF710, ZNF711, ZNF714, ZNF721, ZNF74, ZNF747, ZNF75D, ZNF764, ZNF765, ZNF766, ZNF771, ZNF772, ZNF776,
ZNF777, ZNF780A, ZNF785, ZNF786, ZNF792, ZNF793, ZNF804A, ZNF804B, ZNF808, ZNF813, ZNF821, ZNF827, ZNF835, ZNF836, ZNF839, ZNF84, ZNF845, ZNF846, ZNF852, ZNF860, ZNF862, ZNF92, ZNF93, ZNFX1, ZNG1A,
ZNG1B, ZNHIT1, ZNRF3, ZP2, ZP3, ZPLD1, ZPR1, ZRANB2, ZRANB3, ZRSR2, ZRSR2P1, ZSCAN1, ZSCAN12, ZSCAN18, ZSCAN2, ZSCAN20, ZSCAN25, ZSCAN4, ZSWIM3, ZSWIM5, ZSWIM6, ZSWIM8, ZSWIM9, ZXDA, ZXDB,
ZYG11B, ZZEF1, ZZZ3

Identifier: BTO:0000282
Parent terms: part of whole body
Child terms with annotated genes: head muscle (1); brain (8403); meninx (1); ear (17); eye (1229); nose (8); mouth (561); scalp (58); craniofacial region (11)
